Vespa simillima xanthoptera: curated Gene Ontology annotations
Source: UniProt-GOA
Evidence codes: EXP inferred from experiment

extracellular region (cellular component, GO:0005576)
- P01515 (Mastoparan-X): located in, EXP PMID:540363
- Q7M3T2 (Vespakinin-X): located in, EXP PMID:264186
